negative regulation of synaptic plasticity
Macaca mulatta, Gene Ontology annotations

A process that decreases synaptic plasticity, the ability of synapses to change as circumstances require. They may alter function, such as increasing or decreasing their sensitivity, or they may increase or decrease in actual numbers.

Identifier: GO:0031914
Synonyms: down regulation of synaptic plasticity; down-regulation of synaptic plasticity; downregulation of synaptic plasticity
Parent terms: is a regulation of synaptic plasticity
Aspect: biological process
Evidence codes: IEA electronic annotation

Genes annotated directly (2):
- GRID1 (glutamate ionotropic receptor delta type subunit 1): involved in, IEA
- RGS14 (regulator of G protein signaling 14): involved in, IEA
